Organism: Mus musculus
Source: Mouse Genome Informatics, Mammalian Phenotype annotations of single-gene genotypes

Genes whose perturbation gives this phenotype (7):
- Tcof1 (treacle ribosome biogenesis factor 1): Tcof1<tm1Mjd>/Tcof1<+> PMID:16938878
- Hoxa1 (homeobox A1): Hoxa1<tm1Rez>/Hoxa1<tm1Rez> PMID:15367676
- Specc1l (sperm antigen with calponin homology and coiled-coil domains 1-like): Specc1l<Gt(DTM096)Byg>/Specc1l<Gt(RRH048)Byg> PMID:26787558; Specc1l<Gt(DTM096)Byg>/Specc1l<Gt(DTM096)Byg> PMID:26787558; Specc1l<Gt(RRH048)Byg>/Specc1l<Gt(RRH048)Byg> PMID:26787558
- Zeb2 (zinc finger E-box binding homeobox 2): Zeb2<tm1.2Yhi>/Zeb2<tm1.2Yhi> PMID:12522767
- Kdr (kinase insert domain protein receptor): Kdr<orv>/Kdr<orv> PMID:21305688
- Efnb1 (ephrin B1): Efnb1<tm1.1Sor>/Efnb1<tm1.1Sor> PMID:15037550
- Efnb2 (ephrin B2): Efnb2<tm2Sor>/Efnb2<tm2Sor> PMID:17223098

Phenotype: abnormal cranial neural crest cell migration
any anomaly in the migratory path of the cranial neural crest cells (NCCs), which originate in the anterior part of the developing embryo and reside between the mid-diencephalon and the forming hindbrain; cranial NCCs migrate dorsolaterally to form the craniofacial mesenchyme that differentiates into various craniofacial cartilages and bones, cranial neurons, glia, and connective tissues of the face; these cells enter the pharyngeal pouches and arches where they give rise to thymic cells, bones of the middle ear and jaw (mandible), and the odontoblasts of the tooth primordial; like their counterparts in the trunk, cranial NCCs contribute to the developing peripheral nervous system, along with the pigmented cell (i.e. melanocyte) lineage
Identifier: MP:0012757
Synonyms: abnormal cephalic NCC migration; abnormal cephalic neural crest cell migration; abnormal cranial NCC migration; abnormal head NCC migration; abnormal head neural crest cell migration
Parent terms: is a abnormal neural crest cell migration
